Organism: Xenopus tropicalis
Source: Gene Ontology annotations
Aspect: molecular function
Evidence codes: IBA biological aspect of ancestor

Genes annotated directly (2):
- slc16a2: enables, IBA
- slco4a1 (solute carrier organic anion transporter family member 4A1): enables, IBA

GO term: thyroid hormone transmembrane transporter activity
Enables the transfer of thyroid hormones from one side of a membrane to the other. Thyroid hormone are any of the compounds secreted by the thyroid gland, largely thyroxine and triiodothyronine.
Identifier: GO:0015349
Parent terms: is a secondary active transmembrane transporter activity
